temporo-mandibular joint
Mus musculus, Alliance of Genome Resources curated wild-type expression

Identifier: EMAPA:19196
Parent terms: is a skeletal joint; part of temporal bone
Child terms with annotated genes: temporo-mandibular joint disc (6)
Aspect: anatomical structure

Genes expressed here (7):
- Avil (advillin): (TS27, knock-in reporter) PMID:18160648
- Gli2 (GLI-Kruppel family member GLI2): (TS24, RNA in situ) PMID:19815519
- Col2a1 (collagen, type II, alpha 1): (TS26, RNA in situ) PMID:8405667
- Prg4 (proteoglycan 4 (megakaryocyte stimulating factor, articular superficial zone protein)): (TS26, RNA in situ) PMID:25188282; (TS28, RNA in situ) PMID:25188282; 1 more
- Fgfr1 (fibroblast growth factor receptor 1): (TS26, RNA in situ) PMID:19815519
- Siah2 (siah E3 ubiquitin protein ligase 2): (TS25, RNA in situ) PMID:8404535
- Gli1 (GLI-Kruppel family member GLI1): (TS24, RNA in situ) PMID:19815519

Further genes annotated to more specific terms (5):
Smo Col1a1 Scx Zfp445 Pthlh
